Curated Gene Ontology annotations of one organism
Evidence codes: EXP inferred from experiment; ISS sequence or structural similarity

glutamine synthetase activity (molecular function, GO:0004356)
- glnA (Glutamine synthetase): enables, ISS

cytoplasm (cellular component, GO:0005737)
- glnA: located in, ISS

gas vesicle shell (cellular component, GO:0033172)
- gvpA1 (Gas vesicle protein A): located in, EXP PMID:3098234

Organism: Microchaete diplosiphon
